# RFX5 (regulatory factor X5)

Organism: Homo sapiens
Source: ChEA3 tissue library, heart
Content: genes co-expressed with the factor in samples of this tissue

Co-expressed genes (300):
API5, RPL7L1, HDAC3, ACBD6, PRMT5, KIAA1191, TRIM39, WASHC2C, RNF185, USP10, YAP1, FAM53C, TMEM167A, ZSCAN32, EIF4E2, ODF2, CFAP20, CERS2, FAM168A, ZC3HC1, HMGN4, POMT1, POFUT1, SHLD2, POLR1E,
SLC25A15, SLC4A2, PRRT3, AC011043.1, SKIC8, CSNK2A1, UFC1, MED27, ZNF211, ANKRD6, MED18, SGSM2, ZSWIM8, AASDHPPT, PTPN9, SELENON, HGS, ZNF174, MSTO1, CTD-3138B18.4, EIF6, GALNT11, ELOA, TMEM260, STX6,
RPP38, HAUS4, BET1L, IK, NOP14, VPS52, KTI12, HNRNPA1L2, ERMAP, CTNS, BCR, RCN1P2, NARS2, ORAI3, LSM11, MPDU1, MAPKBP1, GTF3C2, PDCD6, WDR77, CDK2, MGAT2, NBPF3, ZFTA, HSPA14,
ZNF629, ERCC8, L3MBTL2, MTA1, ALKBH6, ZKSCAN7, UBE2L3, ZNF816, MCM3AP, NME2, MEAK7, HEATR3, PHKG2, IFT70A, HAUS2, METTL17, RP11-423H2.1, RBM4B, CACFD1, FAM120AOS, ZNF322, NUMA1, MAZ, MORC2, UBE2Q2,
DHX57, DIS3L2, TTLL1, RNF26, MRPS6, GUSB, OS9, WARS2, AMMECR1L, WASHC5, LRRC37A17P, GET1, KCTD11, THUMPD3, NBPF11, NBPF15, DFFA, CRAMP1, SPTY2D1, ZNF613, SLC50A1, CARHSP1, GOLGA2P10, SHQ1, IFT70B,
AP1B1, ARSD, TMEM256-PLSCR3, CYB5B, DLG4, CYSRT1, MLLT11, SMURF1, OGFOD2, ZDHHC20, MON1B, NANP, EXD2, SORD, ILK, IDI1, ZBTB45, NCBP2, EFL1, CAPN5, GPN1, EHMT2, ARL2BP, NOMO1, EXOSC10,
AMPD2, NBPF8, ZNF786, ELMO2, DFFB, CCDC157, SEMA4G, BEST4, DCTN5, DTNB, EOLA2, ANKRD13C-DT, SEPTIN2, EXO5, TTC5, NSFL1C, CENPBD1P, BRD3OS, FAM86B3P, CTD-2331H12.8, DUS2, GRAMD1A, LMF1, INTS3, SLC30A5,
ZNF341, MOV10, LSM1, EMC9, CTTNBP2NL, UNC119B, FAM86C1P, SLC9A3, SLX4, GRHPR, MST1P2, MDC1, FRMPD3, ZDHHC4, ATXN7L3, EEF2KMT, WHR1, EBPL, DDX19A, RBFA, MYG1, CLUHP3, SLC37A4, ZNF133, ZNF433,
RP1-152L7.5, SORD2P, L3HYPDH, TMEM128, PUDP, BCRP3, WDR70, PITPNA, CTC-281F24.5, SEC22B, INTS12, RITA1, SSPOP, GNPNAT1, FAM86DP, FAM216A, SLC71A2, BAHD1, LL22NC03-80A10.6, DHX29, STIM2, PARG, GALNT7, LRP8, APOBEC3F,
ZNF416, FADD, TRIM17, CROCCP2, L3MBTL1, METTL6, TMEM44, ZNF337, FBXL19, ARMCX4, EHBP1, PDPK1, FAM86JP, INCA1, TAF5L, BTN2A1, MLEC, AP000347.2, HAUS5, ZNF845, ZNF232, FNDC10, DGUOK, DONSON, SCN2A,
AP4B1, SLC25A39, ZNF410, THTPA, MRPL9, FAM86B1, AC011043.2, AC011841.1, ZNF773, HOXB2, MNT, WASHC2A, LZTS2, CSNK1G1, GFER, ZNF71, ATXN7L3B, JRK, TMEM102, PPFIA1, ZNF137P, EIF2AK3, TAB3, BMS1, OIP5,
RBM19, SMIM10L2B, GFOD3P, OBI1, ZNF761, FN3KRP, ZBTB35, ARHGEF5, NBPF12, NPIPB15, TMEM254, ZNF23, SUV39H1, UNC45A, TRIM37, ZNF286B, FOXK2, CSNK1A1, ZSWIM9, ARMH4, NUDT14, GPR162, CDC123, SERGEF, PPIE
